# super elongation complex

Organism: Danio rerio
Source: Gene Ontology annotations
Aspect: cellular component
Evidence codes: IBA biological aspect of ancestor

A transcription elongation factor complex that increases the overall rate of RNA polymerase II transcription elongation by suppressing transient polymerase pausing. At minimum, the complex contains a transcription factor of the ELL family, an EAF protein, and an AFF family protein or distant relative and most likely also P-TEFb and AF9 or ENL. The complex is conserved from yeast to humans. In Schizosaccharomyces pombe it contains Ell1, Eaf1, and Ebp1, but it is absent from S. cerevisiae.

Genes annotated directly (2):
- aff3 (ALF transcription elongation factor 3): part of, IBA
- aff4 (ALF transcription elongation factor 4): part of, IBA

Identifier: GO:0032783
Parent terms: is a transcription elongation factor complex
